Organism: Homo sapiens
Source: Comparative Toxicogenomics Database

Marker or mechanism genes (4):
- BEST1 (bestrophin 1): OMIM 153700
- PRPH2 (peripherin 2): OMIM 608161
- IMPG2 (interphotoreceptor matrix proteoglycan 2): OMIM 616152
- IMPG1 (interphotoreceptor matrix proteoglycan 1): OMIM 616151

Disease: Vitelliform Macular Dystrophy
Identifier: MESH:D057826
